estrogen biosynthetic process (GO:0006703)
Homo sapiens, miEAA, GO Annotations indirect mature

microRNAs (22):
hsa-miR-4729, hsa-miR-651-3p, hsa-miR-124-3p, hsa-miR-3658, hsa-miR-500a-5p, hsa-miR-6758-3p, hsa-miR-335-5p, hsa-miR-26b-5p, hsa-let-7f-5p, hsa-miR-492, hsa-miR-155-5p, hsa-miR-501-5p, hsa-miR-106a-5p, hsa-miR-98-5p, hsa-miR-518c-3p, hsa-miR-378a-3p, hsa-miR-19b-3p, hsa-miR-1-3p, hsa-miR-5696, hsa-miR-210-3p, hsa-miR-16-5p, hsa-miR-515-5p
